# MP:0003644 thymus atrophy

Organism: Mus musculus
Source: Enrichr library MGI Mammalian Phenotype 2017
Set type: genes associated with a phenotype

Genes (39):
Abl1 Aire Bcl2 Braf Cacna1a Cd2ap Cdk6 Ctsd Dab1 Eef1a2 Fas Fen1 Fgf23 Fzd9 Glra1 Cycs Hr Hydin Ifng Kitl Kl Lck Lmna Nfkb2 Nfkbia
Ptpn2 Ptpn6 Relb Rora Rrm2b Socs1 Stk36 Tcirg1 Tdp2 Tle4 Traf2 Traf6 Twist2 Twsg1
